GO term: regulation of ERAD pathway
Species: Xenopus tropicalis
Database: Gene Ontology annotations
Description: Any process that modulates the frequency, rate or extent of ERAD pathway.
Identifier: GO:1904292
Synonyms: regulation of endoplasmic reticulum-associated degradation
Parent terms: is a regulation of proteasomal protein catabolic process; is a regulation of response to endoplasmic reticulum stress
Regulates: regulates ERAD pathway
Child terms with annotated genes: negative regulation of ERAD pathway (2); positive regulation of ERAD pathway (4)
Aspect: biological process
Evidence codes: IBA biological aspect of ancestor

Genes annotated directly (1):
- herpud1 (homocysteine inducible ER protein with ubiquitin like domain 1): involved in, IBA

Further genes annotated to more specific terms (6):
- atxn3 (ataxin 3)
- rnft1 (ring finger protein, transmembrane 1)
- rnft2 (ring finger protein, transmembrane 2)
- svip (small VCP/p97-interacting protein)
- tmem259 (transmembrane protein 259)
- usp14 (ubiquitin specific peptidase 14)
